ABHD12B (Homo sapiens): relations recorded in curated interaction databases

ABHD12B interacts with CD58 (IntAct/BioGRID) [PMID 26186194, 28514442, 33961781]; EZH2 (BioGRID) [PMID 36517590]; KIF23 (BioGRID) [PMID 31586073]; LAMP2 (IntAct) [PMID 32814053]; SH3GLB1 (IntAct) [PMID 32814053]; THRAP3 (IntAct/BioGRID) [PMID 30021884].